Gene list: TG(20:0/18:4(6Z,9Z,12Z,15Z)/22:1(13Z))
Species: Homo sapiens
Database: Harmonizome dataset HMDB Metabolites of Enzymes
Link: http://www.hmdb.ca/metabolites/HMDB46110
Set type: metabolite
Association: protein-metabolite associations by manual literature curation
Measurement: association by literature curation

Genes (34):
- APOA1 (apolipoprotein A1)
- CEL (carboxyl ester lipase)
- APOA4 (apolipoprotein A4)
- LIPF (lipase F, gastric type)
- PNLIPRP1 (pancreatic lipase related protein 1)
- P4HB (prolyl 4-hydroxylase subunit beta)
- CPT1B (carnitine palmitoyltransferase 1B)
- MOGAT2 (monoacylglycerol O-acyltransferase 2)
- MOGAT1 (monoacylglycerol O-acyltransferase 1)
- APOC3 (apolipoprotein C3)
- PNPLA3 (patatin like domain 3, 1-acylglycerol-3-phosphate O-acyltransferase)
- PNLIPRP2 (pancreatic lipase related protein 2 (gene/pseudogene))
- PLB1 (phospholipase B1)
- MTTP (microsomal triglyceride transfer protein)
- CES1 (carboxylesterase 1)
- CPT2 (carnitine palmitoyltransferase 2)
- CPT1A (carnitine palmitoyltransferase 1A)
- MOGAT3 (monoacylglycerol O-acyltransferase 3)
- CETP (cholesteryl ester transfer protein)
- LIPG (lipase G, endothelial type)
- LIPC (lipase C, hepatic type)
- LIPA (lipase A, lysosomal acid type)
- DGAT1 (diacylglycerol O-acyltransferase 1)
- DGAT2 (diacylglycerol O-acyltransferase 2)
- APOE (apolipoprotein E)
- PNPLA4 (patatin like domain 4, phospholipase and triacylglycerol lipase)
- SLC27A1 (solute carrier family 27 member 1)
- APOA5 (apolipoprotein A5)
- APOB (apolipoprotein B)
- LPL (lipoprotein lipase)
- PNLIP (pancreatic lipase)
- MGLL (monoglyceride lipase)
- LIPE (lipase E, hormone sensitive type)
- CD36 (CD36 molecule (CD36 blood group))
